Gene list: MP_ABNORMAL_PLATELET_DENSE_GRANULE_MORPHOLOGY
Species: Mus musculus
Database: MSigDB 2026.2.Mm, Mammalian Phenotype Ontology
Description: any structural anomaly of the electron-dense bodies occurring in blood platelets that store and secrete adenosine nucleotides and serotonin
Exact source: MP:0004721

Members (25):
- Ap3b1 (adaptor-related protein complex 3, beta 1 subunit)
- Ap3d1 (adaptor-related protein complex 3, delta 1 subunit)
- Bloc1s4 (biogenesis of lysosomal organelles complex-1, subunit 4, cappuccino)
- Bloc1s5 (biogenesis of lysosomal organelles complex-1, subunit 5, muted)
- Bloc1s6 (biogenesis of lysosomal organelles complex-1, subunit 6, pallidin)
- Dock7 (dedicator of cytokinesis 7)
- Dtnbp1 (dystrobrevin binding protein 1)
- Fcer1g (Fc receptor, IgE, high affinity I, gamma polypeptide)
- Hps1 (HPS1, biogenesis of lysosomal organelles complex 3 subunit 1)
- Hps3 (HPS3, biogenesis of lysosomal organelles complex 2 subunit 1)
- Hps4 (HPS4, biogenesis of lysosomal organelles complex 3 subunit 2)
- Hps5 (HPS5, biogenesis of lysosomal organelles complex 2 subunit 2)
- Kxd1 (KxDL motif containing 1)
- Lyst (lysosomal trafficking regulator)
- Mpig6b (megakaryocyte and platelet inhibitory receptor G6b)
- Orai1 (ORAI calcium release-activated calcium modulator 1)
- Pik3cg (phosphatidylinositol-4,5-bisphosphate 3-kinase catalytic subunit gamma)
- Ptgs2 (prostaglandin-endoperoxide synthase 2)
- Rab27a (RAB27A, member RAS oncogene family)
- Rab27b (RAB27B, member RAS oncogene family)
- Rabggta (Rab geranylgeranyl transferase, a subunit)
- Slc35d3 (solute carrier family 35, member D3)
- Slc7a11 (solute carrier family 7 (cationic amino acid transporter, y+ system), member 11)
- Tmem163 (transmembrane protein 163)
- Wdr1 (WD repeat domain 1)
